FOXD3 (forkhead box D3)
Homo sapiens, ChEA3 tissue library, colon

Content: genes co-expressed with the factor in samples of this tissue

Co-expressed genes (300):
SUGT1P1 RP5-892F13.2 SEPHS1P6 MC5R MICE RP11-566K19.5 THUMPD3P1 RP11-130L8.3 CNOT6LP1 BANF1P3 OR6R2P VXN STON1-GTF2A1L HOXB4 EEF1A1P31 SNX25P1 SYCE2 SHMT1P1 BLZF2P CTD-2158P22.1 AC078899.1 RP11-270C12.3 PTPRVP GDF10 RPS7P1
KCNA2 NPAS4 RPL6P27 H3-7 RP11-231C18.3 FCRLB NF1P9 SUMO4 RP11-795F19.5 GPX1P2 TEX101 CTC-359D24.3 RPS7P11 C10orf143 ADAMTS17 NPM1P29 GNAQP1 SLC2A3P4 RSL24D1P1 RNASE10 RP11-446E9.1 AL049829.1 C19orf44 FOXO6 FAM27E3
AC002310.11 FAM120A2P BRD7P4 CROCCP3 PCDHB10 AL365273.1 RP11-308D16.2 TRIM58 ZNF728 SOX15 RPL13AP25 ACSM5 TUBE1 LVRN AC027682.1 TMEM86A CROCCP2 NUTM2A CSDC2 SRL TSSK3 SSR4P1 GTF2IRD2P1 AC006033.22 RP11-526A4.1
RP11-492D6.3 KCND1 PABPC1P4 GPAA1P2 ADAMTS8 PRICKLE1 ZC3H12B RP11-15J10.1 CTD-2554C21.1 TCEANC RP11-61N20.3 CUX2 THAP8 SETP5 RPL21 CD200R1 DOK6 EEF1A1P6 KLHL26 CAND2 KCNAB1 LIPT2 PEAK3 AGAP1 RPL21P122
RP11-473P24.2 DLG2 LRRC37A17P ZNF274 RPS10P3 C3orf70 SPMIP8 PRDM6 CYP4A27P RP11-51L5.7 ZNF211 GOLGA8J TCAM1P PRKCE SIX5 SYNGR3 MAPKBP1 FRMPD1 ANO2 RITA1 ZNF174 RP11-983G14.2 SMPX RPL7P21 AF131216.1
RBMY2HP OLFM2 FGF7P2 SLC2A9 CH17-472G23.2 USP9YP26 RP1-20N18.10 GPR141 RP11-146N23.1 BMS1P4 CD99P1 LARP6 TRO CTD-3105H18.16 HOXA1 RP11-488C13.1 AF213884.1 ZNF154 DENND2B SNHG33 CSPG4 ZNF449 CDYL2 RPL7P23 LURAP1
SHC3 CTD-2192J16.24 MAP3K14 RPL32P3 GALNT16 IHO1 PCDHGB5 SETDB1 USP9YP9 KLHL5 JAM2 FMN2 ZNF155 TRAJ53 RP11-192I24.1 OSR2 MAPK4 OLFML2B GABARAPL3 OR5AH1P RP11-212D3.2 RNASE4 GTF2IP1 RPL23A PFN1P4
AC025263.3 EMC3-AS1 SCAMP1 CASP8AP2 RP11-98F19.1 RP4-533D7.3 RAC1P9 FSD2 EMG1 UBE2Q2P11 RP11-177C12.1 AC087499.9 AC000041.10 RP11-433C9.3 RP11-12A20.11 GS1-124K5.8 RP1-172N19.1 RP11-204M4.2 NIPA2P1 GLUD1P6 GLUD1P2 PTP4A1P6 AC007228.8 HMGN2P47 ENPP7P3
AC131097.4 RP11-157L3.6 CTXN2 CTC-295J13.3 DEFB109B RP11-15B24.3 RP3-511B24.5 DEFB109D RP11-369J21.13 OR8T1P RP11-403I13.9 CTD-2207L17.1 RP11-382B18.5 NUP210P3 RP11-481L19.3 GPR79P OR52H2P TRGV1 AC090958.5 MOXD2P GIMD1 ENPP7P7 RP11-84A14.6 PGBD4P3 DEFB131A
PPP1R2P1 CTD-2313N18.7 AC144568.4 RP11-403I13.4 RP11-481L19.2 RP11-885B4.2 IFITM4P HMGN2P38 RP11-262H14.11 AP005242.1 DASS-23B5.1 OR5BK1P ETDB GRIFIN SPINK7 HMGN2P35 RP11-303G3.6 OR2A1 ERLEC1P1 RP13-210D15.4 PFN1P3 RP11-266K4.1 RFPL1 CLDN34 SERTM2
STAC SPDYE18 RPSAP41 AC130709.1 NBPF5P FAM25G RP13-210D15.9 RP11-690I21.3 RP11-119D9.4 RP11-1012A1.4 RP11-141C7.5 FAM25BP PDZK1P1 PARP4P3 AC016582.2 XX-FW81066F1.2 KCNK4 AC114737.3 RP3-465N24.5 CCDC179 CYP4A26P ZFP28 RP11-74M13.5 HSFY2 PFN1P6
CEACAM20 ANTXRLP1 AC004381.8 HCG22 DEFB109A RP11-1221G12.2 AC213203.1 MRPL35P3 HMGB1P35 AP002884.2 FAM25A RP11-23J9.6 RP11-23J9.7 RP11-508N22.9 AC005779.2 PRSS51 ANKRD33B ZNF839P1 RP11-474N8.9 RPL13P6 C5orf67 PFN1P10 ENPP7P4 MED28P7 TTC36
